Phenotype: decreased trophoblast giant cell number
Species: Mus musculus
Database: Mouse Genome Informatics, Mammalian Phenotype annotations of single-gene genotypes
Description: fewer than normal number of cells of the extraembryonic cell layer that contributes to the placenta
Identifier: MP:0001713
Synonyms: reduced trophoblast giant cell number
Parent terms: is a abnormal trophoblast giant cell morphology
Child terms with annotated genes: absent trophoblast giant cells (16)

Genes whose perturbation gives this phenotype (37):
- Kansl3 (KAT8 regulatory NSL complex subunit 3): Kansl3<em1(IMPC)J>/Kansl3<em1(IMPC)J> PMID:38769918
- Pcgf6 (polycomb group ring finger 6): Pcgf6<tm1.2Hko>/Pcgf6<tm1.2Hko> PMID:28304275
- Cops2 (COP9 signalosome subunit 2): Cops2<tm1Nwe>/Cops2<tm1Nwe> PMID:12972599
- Ddx3x (DEAD box helicase 3, X-linked): Ddx3x<tm1.2Lyou>/Y PMID:27179789; Ddx3x<tm1.2Lyou>/Ddx3x<+> PMID:27179789
- Cul7 (cullin 7): Cul7<tm1Jdec>/Cul7<tm1Jdec> PMID:12904573
- Asb4 (ankyrin repeat and SOCS box-containing 4): Asb4<tm1.2Cpat>/Asb4<tm1.2Cpat> PMID:24586788
- Aurkb (aurora kinase B): Aurkb<tm1.2Mama>/Aurkb<tm2.2Mama> PMID:21613325
- Hgf (hepatocyte growth factor): Hgf<tm1Cbm>/Hgf<tm1Cbm> PMID:7854452; Hgf<tm1Kita>/Hgf<tm1Kita> PMID:7854453
- Znhit1 (zinc finger, HIT domain containing 1): Znhit1<em1(IMPC)J>/Znhit1<em1(IMPC)J> PMID:39194072
- Prdm1 (PR domain containing 1, with ZNF domain): Prdm1<tm2Rob>/Prdm1<tm2Rob> PMID:22987638
- Csde1 (cold shock domain containing E1, RNA binding): Csde1<tm1Fda>/Csde1<tm1Fda> PMID:28386023
- Egln1 (egl-9 family hypoxia-inducible factor 1): Egln1<tm1Fong>/Egln1<tm1Fong> PMID:16966370
- Epcam (epithelial cell adhesion molecule): Epcam<Gt(RST556)Byg>/Epcam<Gt(RST556)Byg> PMID:20046825
- Gt(ROSA)26Sor (gene trap ROSA 26, Philippe Soriano): Gt(ROSA)26Sor<tm1.1(Ctnna3,EGFP)Jvh>/Gt(ROSA)26Sor<tm1.1(Ctnna3,EGFP)Jvh> PMID:22534068
- Gab1 (growth factor receptor bound protein 2-associated protein 1): Gab1<tm1Thir>/Gab1<tm1Thir> PMID:10779359; Gab1<tm1Wbm>/Gab1<tm1Wbm> PMID:10995442
- Alkbh1 (alkB homolog 1, histone H2A dioxygenase): Alkbh1<tm1.1Lpkn>/Alkbh1<tm1.1Lpkn> PMID:18163532
- Rtel1 (regulator of telomere elongation helicase 1): Rtel1<tm1Pml>/Rtel1<tm1Pml> PMID:15210109
- Fen1 (flap structure specific endonuclease 1): Fen1<tm1Klng>/Fen1<tm1Klng> PMID:12861020
- Mga (MAX gene associated): Mga<Gt(E153E01)Wrst>/Mga<Gt(E153E01)Wrst> PMID:25516968
- Tfdp1 (transcription factor Dp 1): Tfdp1<tm1Lili>/Tfdp1<tm1Lili> PMID:12588846
- Mdfi (MyoD family inhibitor): Mdfi<tm1Krt>/Mdfi<tm1Krt> PMID:9799236
- Mecr (mitochondrial trans-2-enoyl-CoA reductase): Mecr<tm1.1(fabI)Akast>/Mecr<tm1.1(fabI)Akast> PMID:28369354
- Elavl1 (ELAV like RNA binding protein 1): Elavl1<tm1.2Dkon>/Elavl1<tm1.2Dkon> PMID:19307312
- Pnpla6 (patatin-like phospholipase domain containing 6): Pnpla6<tm1Mos>/Pnpla6<tm1Mos> PMID:14749382
- Tlk2 (tousled-like kinase 2 (Arabidopsis)): Tlk2<tm1.2Strc>/Tlk2<tm1.2Strc> PMID:28708136
- Thbd (thrombomodulin): Thbd<tm2Rdr>/Thbd<tm2Rdr> PMID:12579195
- Tfap2c (transcription factor AP-2, gamma): Tfap2c<tm1.1Hsc>/Tfap2c<tm1.1Hsc> PMID:11940672; Tfap2c<tm1Will>/Tfap2c<tm1Will> PMID:12015300
- Egfr (epidermal growth factor receptor): Egfr<tm1Mag>/Egfr<tm1Mag> PMID:7618084
- Met (met proto-oncogene, receptor tyrosine kinase): Met<tm1Cbm>/Met<tm1Cbm> PMID:10995442
- Il11ra1 (interleukin 11 receptor subunit alpha 1): Il11ra1<tm1Gos>/Il11ra1<tm1Gos> PMID:15499555
- Esrrb (estrogen related receptor, beta): Esrrb<tm1Vgi>/Esrrb<tm1Vgi> PMID:9285590
- Hand1 (heart and neural crest derivatives expressed 1): Hand1<tm1Jcc>/Hand1<tm1Jcc> PMID:9500551
- Ehmt2 (euchromatic histone lysine N-methyltransferase 2): Ehmt2<Gt(ES62)Feil>/Ehmt2<Gt(ES62)Feil> PMID:18039842
- Rad54l2 (RAD54 like 2 (S. cerevisiae)): Rad54l2<em1(IMPC)Tcp>/Rad54l2<em1(IMPC)Tcp>
- Ttpa (tocopherol (alpha) transfer protein): Ttpa<tm1Hsz>/Ttpa<tm1Hsz> PMID:11076932
- Mapk14 (mitogen-activated protein kinase 14): Mapk14<tm1Mms>/Mapk14<tm1Mms> PMID:10973481
- Mfn2 (mitofusin 2): Mfn2<tm1Dcc>/Mfn2<tm1Dcc> PMID:12527753

Further genes annotated to more specific terms (16):
- Birc5 (baculoviral IAP repeat-containing 5)
- Brca1 (breast cancer 1, early onset)
- Cdx2 (caudal type homeobox 2)
- Dnm1l (dynamin 1-like)
- Eny2 (ENY2 transcription and export complex 2 subunit)
- Eomes (eomesodermin)
- Exosc2 (exosome component 2)
- Fzr1 (fizzy and cell division cycle 20 related 1)
- Nup93 (nucleoporin 93)
- Osbp (oxysterol binding protein)
- Pdcd7 (programmed cell death 7)
- Rybp (RING1 and YY1 binding protein)
- Sall4 (spalt like transcription factor 4)
- Senp2 (SUMO/sentrin specific peptidase 2)
- Tead4 (TEA domain family member 4)
- Vps4b (vacuolar protein sorting 4B)
